Organism: Mus musculus
Source: MSigDB 2026.2.Mm, GO molecular function

Members (15):
Camsap1 Camsap2 Camsap3 Haus4 Haus7 Kansl3 Macf1 Nin Numa1 Tmod3 Tubgcp2 Tubgcp3 Tubgcp4 Tubgcp5 Tubgcp6

Set: GOMF_MICROTUBULE_MINUS_END_BINDING
microtubule minus-end binding
Exact source: GO:0051011
